Organism: Homo sapiens
Source: MSigDB 2026.2.Hs, GO biological process

Members (181):
CHMP4C, TFRC, VPS18, STX17, STX2, ATL1, MTFP1, STX6, STX10, PLA2G5, EEA1, MTCH2, SIRT3, TRABD, VPS8, CHMP1A, SNCA, GOSR2, SYT5, PLEKHM1, EPG5, HUWE1, STX19, ARL8B, RPH3A,
STXBP1, STX1A, CHMP2B, CLTRN, STX5, YIPF4, SNAP25, NME3, RUBCNL, LDAH, CHMP6, VPS16, BET1, RAB8A, ANXA2P2, GDAP1, ATL3, VPS4A, RAB2A, STX4, RAB3A, VAMP1, PLD6, ANXA2, GOSR1,
CLSTN3, SPHK1, RAB4B, PIP4K2B, TLK1, TMEM175, THG1L, SYT11, MIGA2, CPLX4, CPLX2, CDK1, PNPLA2, STX7, RAB14, USP30, MUL1, VIPAS39, VAMP4, VAMP8, SYT3, ANKRD27, SOX30, MCL1, VPS33A,
VAMP3, STXBP2, NKD2, MISO1, VPS39, ATL2, CPLANE2, PRRT2, PID1, MIMS1, SNAP29, CPLX3, PARL, BAX, C9orf72, TSNARE1, NSF, BCL2A1, ATP13A2, CHMP2A, CIDEA, SAMD9, CHCHD3, ANXA1, C2CD5,
SEC22B, VCPIP1, VAT1, RPH3AL, RAB20, CHMP3, CHMP5, MIGA1, ABCA3, CAV2, SYT8, ZNRF1, RAB39A, FUNDC1, STX1B, CHMP4B, VTI1B, RAB34, OMA1, SEPTIN8, DOC2A, ADCK1, VPS11, MIEF1, ANKFY1,
MYH9, MFN2, BNIP1, YKT6, LRRK2, SYT13, MSTO1, CPLX1, CLN3, VPS33B, RIMBP2, YIPF5, SYT9, RAB7B, SYT2, CHMP1B, VAMP7, ZNRF2, DOC2B, SNAP47, CHMP4A, SNAP23, PRKN, SYT4, BNIP3,
RUFY4, STX12, TOM1, STX8, YME1L1, SYT7, STX11, RAB7A, OPA1, VAMP2, SYT1, CYP26C1, CIDEB, CHMP7, STX16, CIDEC, ABHD17A, VPS41, MYH10, PIKFYVE, USO1, STOML2, RCC1L, PIP4K2A, VTI1A,
MFN1, YIPF7, RUFY1, TGFBRAP1, STX3, STXBP6

Gene set: GOBP_ORGANELLE_FUSION
organelle fusion
Exact source: GO:0048284
